Organism: Homo sapiens
Source: Harmonizome dataset Pathway Commons Protein-Protein Interactions
Set type: interacting protein
Association: protein-protein associations from low-throughput or high-throughput protein-protein interaction data
Measurement: association by data aggregation

Genes (44):
- ACSF3 (acyl-CoA synthetase family member 3)
- AP2M1 (adaptor related protein complex 2 subunit mu 1)
- APH1A (aph-1A gamma-secretase subunit)
- APLP1 (amyloid beta precursor like protein 1)
- ARFRP1 (ARF related protein 1)
- ARRB1 (arrestin beta 1)
- ATP13A1 (ATPase 13A1)
- ATP6V0B (ATPase H+ transporting V0 subunit b)
- C18orf32 (chromosome 18 open reading frame 32)
- CALM1 (calmodulin 1)
- CAND2 (cullin associated and neddylation dissociated 2 (putative))
- CD81 (CD81 molecule)
- CEND1 (cell cycle exit and neuronal differentiation 1)
- CFI (complement factor I)
- CYSTM1 (cysteine rich transmembrane module containing 1)
- ELOVL1 (ELOVL fatty acid elongase 1)
- ERP29 (endoplasmic reticulum protein 29)
- FDFT1 (farnesyl-diphosphate farnesyltransferase 1)
- GABBR2 (gamma-aminobutyric acid type B receptor subunit 2)
- GCG (glucagon)
- GPR37 (G protein-coupled receptor 37)
- GPRASP1 (G protein-coupled receptor associated sorting protein 1)
- HPN (hepsin)
- IFITM3 (interferon induced transmembrane protein 3)
- MRPL22 (mitochondrial ribosomal protein L22)
- MYL6 (myosin light chain 6)
- NRGN (neurogranin)
- NUCKS1 (nuclear casein kinase and cyclin dependent kinase substrate 1)
- P4HTM (prolyl 4-hydroxylase, transmembrane)
- PAQR6 (progestin and adipoQ receptor family member 6)
- PIGG (phosphatidylinositol glycan anchor biosynthesis class G (EMM blood group))
- RTRAF (RNA transcription, translation and transport factor)
- SLC15A4 (solute carrier family 15 member 4)
- SLC31A2 (solute carrier family 31 member 2)
- SLC61A1 (solute carrier family 61 member 1)
- STMN1 (stathmin 1)
- STMN3 (stathmin 3)
- STOML2 (stomatin like 2)
- SUMO1 (small ubiquitin like modifier 1)
- SVOP (SV2 related protein)
- SYNGR3 (synaptogyrin 3)
- TMEM147 (transmembrane protein 147)
- TSPAN13 (tetraspanin 13)
- UBC (ubiquitin C)

Set: GLP1R
glucagon-like peptide 1 receptor.  (NCBI Entrez Gene Database, 2740)
Link: http://www.ncbi.nlm.nih.gov/gene/2740
